# PD081191

Organism: Homo sapiens
Source: Probes & Drugs

Targets (4):
- ALK (ALK receptor tyrosine kinase): biochemical pActivity 6.46
- AXL (AXL receptor tyrosine kinase): biochemical pActivity 6.35
- MST1R (macrophage stimulating 1 receptor): biochemical pActivity 6.47
- MET (MET proto-oncogene, receptor tyrosine kinase): biochemical pActivity 8.11
